Organism: Mus musculus
Source: Enrichr library miRTarBase 2017
Set type: experimentally supported targets of a microRNA
Resource: http://mirtarbase.mbc.nctu.edu.tw/

Genes (132):
Tcf21 Tlr4 Fhdc1 Chic1 Bpifc Pik3ca Cd28 Rps3 ZNF3 Maml3 Sec23ip Septin3 Ubac1 Dstyk Slc25a46 Sass6 Ccna2 Lair1 Piwil2 Cwf19l2 Satb2 Chek1 Ccpg1 Gmeb1 Gfod1
Cdk19 Wdr5 Ephb3 Fbxl14 Strbp Tbc1d22b Zfp354a Rbbp9 C16ORF91 Zfp462 Snx27 Csnk1g3 Prok2 Klf8 Pgm2l1 Plxna1 Atp2b1 H1f3 Oip5 Nanog Actr10 Mtf1 Pitpnb Nxpe3 KIAA1143
Ptdss1 Zbtb39 B3gnt2 Slc25a5 C8ORF48 Map3k1 Pnpla3 Nacc2 Ccdc138 Fbxo45 Casp8 Tfam Tas1r3 Cysltr1 Zfp608 Psd3 Haus2 Loxl3 Prkci Cep97 Slc35d2 Tmem161b Tdrd1 Iars2 Dpy19l3
Rgl1 Akirin2 Prpf18 Tbc1d13 Kcnk6 Sfxn4 Ttll7 Rasa2 ZNF446 Gabra2 Gas2l3 Slc16a10 Slc9d1 Acot11 Plag1 Lhfpl3 Akap7 Marchf5 Pofut1 Iws1 Grhl3 Rufy2 Nras Srgap3 Arl15
Crp Ccdc169 Rbm41 Pdxk Htt E2f1 Bsn Ado TPTE2 Tmem200a Rbm47 Il15ra Tnrc6b Stxbp6 Ptpn3 Cpd Atp7a Sumf2 B3galnt1 Csrnp3 Tigd5 Ybey ZNF669 Trhr Ca5b
Gabpb1 Slc16a9 Ss18l1 Acvr2a Dzank1 Slc41a3 Pacc1

Set: mmu-miR-466b-3p
